Organism: Aspergillus nidulans FGSC A4
Source: Gene Ontology annotations
Aspect: molecular function
Evidence codes: IEA electronic annotation

Genes annotated directly (1):
- ANIA_02701 (protein hamE): enables, IEA

GO term: transcription coregulator binding
Binding to a transcription coregulator, a protein involved in regulation of transcription via protein-protein interactions with transcription factors and other transcription regulatory proteins. Cofactors do not bind DNA directly, but rather mediate protein-protein interactions between regulatory transcription factors and the basal transcription machinery.
Identifier: GO:0001221
Parent terms: is a transcription factor binding
